Organism: Rattus norvegicus
Source: miEAA, RNALocate mature

microRNAs (132):
rno-let-7a-5p, rno-let-7b-5p, rno-let-7c-5p, rno-let-7d-3p, rno-miR-1-5p, rno-miR-100-5p, rno-miR-101b-3p, rno-miR-103-3p, rno-miR-106b-5p, rno-miR-107-3p, rno-miR-10a-5p, rno-miR-10b-5p, rno-miR-122-5p, rno-miR-124-3p, rno-miR-125a-5p, rno-miR-125b-5p, rno-miR-127-3p, rno-miR-128-3p, rno-miR-129-2-3p, rno-miR-130a-3p, rno-miR-132-3p, rno-miR-133b-3p, rno-miR-134-5p, rno-miR-137-3p, rno-miR-138-5p,
rno-miR-142-5p, rno-miR-143-3p, rno-miR-146a-5p, rno-miR-150-5p, rno-miR-151-3p, rno-miR-151-5p, rno-miR-154-5p, rno-miR-15b-5p, rno-miR-16-5p, rno-miR-17-5p, rno-miR-181a-1-3p, rno-miR-181a-5p, rno-miR-181b-5p, rno-miR-184, rno-miR-185-5p, rno-miR-187-3p, rno-miR-191a-5p, rno-miR-195-5p, rno-miR-196a-5p, rno-miR-196b-5p, rno-miR-19b-3p, rno-miR-200a-3p, rno-miR-203a-3p, rno-miR-203a-5p, rno-miR-204-5p,
rno-miR-206-3p, rno-miR-20a-3p, rno-miR-20a-5p, rno-miR-21-5p, rno-miR-210-3p, rno-miR-212-3p, rno-miR-214-3p, rno-miR-215, rno-miR-218a-5p, rno-miR-22-3p, rno-miR-22-5p, rno-miR-221-3p, rno-miR-222-3p, rno-miR-23a-3p, rno-miR-23b-3p, rno-miR-24-3p, rno-miR-25-3p, rno-miR-26a-5p, rno-miR-26b-5p, rno-miR-27a-3p, rno-miR-27b-3p, rno-miR-292-3p, rno-miR-296-3p, rno-miR-297, rno-miR-298-5p,
rno-miR-299a-5p, rno-miR-29a-3p, rno-miR-30a-3p, rno-miR-30b-5p, rno-miR-30c-5p, rno-miR-30d-5p, rno-miR-31a-5p, rno-miR-320-3p, rno-miR-322-5p, rno-miR-323-3p, rno-miR-324-3p, rno-miR-324-5p, rno-miR-327, rno-miR-328a-3p, rno-miR-329-3p, rno-miR-33-5p, rno-miR-330-5p, rno-miR-331-3p, rno-miR-335, rno-miR-336-5p, rno-miR-338-3p, rno-miR-339-5p, rno-miR-341, rno-miR-342-3p, rno-miR-346,
rno-miR-34a-5p, rno-miR-34b-5p, rno-miR-350, rno-miR-351-5p, rno-miR-352, rno-miR-361-5p, rno-miR-369-5p, rno-miR-376b-3p, rno-miR-378a-3p, rno-miR-379-5p, rno-miR-381-3p, rno-miR-382-3p, rno-miR-382-5p, rno-miR-409a-3p, rno-miR-421-5p, rno-miR-433-3p, rno-miR-483-3p, rno-miR-485-5p, rno-miR-487b-3p, rno-miR-493-3p, rno-miR-494-3p, rno-miR-539-5p, rno-miR-541-5p, rno-miR-542-5p, rno-miR-543-5p,
rno-miR-7a-1-3p, rno-miR-92a-3p, rno-miR-93-5p, rno-miR-98-5p, rno-miR-99a-5p, rno-miR-99b-5p, rno-miR-9a-5p

microRNA set: Axon
